Organism: Homo sapiens
Source: Probes & Drugs

Targets (4):
- RAB9A (RAB9A, member RAS oncogene family): biochemical pActivity 6.3
- RORC (RAR related orphan receptor C): biochemical pActivity 4.93
- AMPC: biochemical pActivity 4.4
- NPC1 (NPC intracellular cholesterol transporter 1): biochemical pActivity 6.2

Compound: PD226060
